# extracellular matrix organization

Organism: Arabidopsis thaliana
Source: Gene Ontology annotations
Aspect: biological process
Evidence codes: IBA biological aspect of ancestor; TAS traceable author statement

A process that is carried out at the cellular level which results in the assembly, arrangement of constituent parts, or disassembly of an extracellular matrix.

Genes annotated directly (1):
- AIR12 (auxin-induced in root cultures-like protein): acts upstream of or within, TAS PMID:10080694

Genes annotated directly: involved in, IBA (5):
AT1G24140, AT1G59970, AT2G45040, AT4G16640, MMP

Further genes annotated to more specific terms (14):
RIC4 CSI1 PRL1 COBL5 COBL6 QSOX2 COB RIC1 KOB1 IRX6 FRA1 QSOX1 COBL2 COBL1

Identifier: GO:0030198
Synonyms: extracellular matrix organisation
Parent terms: is a extracellular structure organization; is a external encapsulating structure organization
Child terms with annotated genes: cellulose microfibril organization (12); extracellular matrix assembly (2)
